Organism: Homo sapiens
Source: Orphanet rare diseases and associated genes

Associated genes (18):
- STIL (STIL centriolar assembly protein): disease-causing germline mutation(s), PMID:29785796
- PTCH1 (patched 1): disease-causing germline mutation(s)
- FOXH1 (forkhead box H1): disease-causing germline mutation(s)
- CRIPTO (cripto, EGF-CFC family member): disease-causing germline mutation(s)
- TGIF1 (TGFB induced factor homeobox 1): disease-causing germline mutation(s)
- NODAL (nodal growth differentiation factor): disease-causing germline mutation(s)
- CDON (cell adhesion associated, oncogene regulated): disease-causing germline mutation(s)
- GLI2 (GLI family zinc finger 2): disease-causing germline mutation(s)
- SHH (sonic hedgehog signaling molecule): disease-causing germline mutation(s)
- STAG2 (STAG2 cohesin complex component): disease-causing germline mutation(s) (loss of function), PMID:31334757
- ZIC2 (Zic family zinc finger 2): disease-causing germline mutation(s)
- FGFR1 (fibroblast growth factor receptor 1): disease-causing germline mutation(s), PMID:27363716
- DLL1 (delta like canonical Notch ligand 1): disease-causing germline mutation(s)
- SMC1A (structural maintenance of chromosomes 1A): disease-causing germline mutation(s) (loss of function), PMID:31334757
- SIX3 (SIX homeobox 3): disease-causing germline mutation(s)
- FGF8 (fibroblast growth factor 8): disease-causing germline mutation(s)
- GAS1 (growth arrest specific 1): disease-causing germline mutation(s)
- DISP1 (dispatched RND transporter family member 1): disease-causing germline mutation(s)

Disease: Semilobar holoprosencephaly
A form of holoprosencephaly characterized by fusion of the left and right frontal and parietal lobes with only a posterior interhemispheric fissure. Craniofacial features variably include ocular hypotelorism, midline cleft lip (complete or partial) and a flat nose.
Identifier: ORPHA:220386
Parent terms: is a Holoprosencephaly
